Gene list: MP_ABSENT_SALIVARY_GLAND
Species: Mus musculus
Database: MSigDB 2026.2.Mm, Mammalian Phenotype Ontology
Description: missing any of the saliva-secreting glands of the oral cavity
Exact source: MP:0000614

Members (6):
Morc2a Trp63 Psph Gas2l2 Fgf10 Ednra
